SF539
Homo sapiens, Harmonizome dataset COSMIC Cell Line Gene Mutation Profiles

Set type: cell line
Association: gene-cell line associations by mutation of gene in cell line
Measurement: gene mutation by data aggregation

Genes (307):
ABCC4 ABCE1 ACE ACOT11 ACOX3 ADAM18 ADAM29 ADAM7 ADAMTS2 ADAMTS7 ADAMTS8 ADAMTSL2 ADGRB3 AFG2A AGPS ANK2 ANKRD6 APC ARHGAP40 ARHGEF25 ARRDC1 ARSD ASAP3 ASXL1 ATP5PF
BCAR3 BCAS1 BEST4 BFSP1 BMP1 BPIFB2 BSND BTN3A2 BTNL9 CA6 CACNA1D CARD11 CARD14 CCDC148 CD1A CD1D CDC50B CDH17 CDK5RAP3 CDX4 CEP126 CFAP251 CHCHD3 CHD2 CLDN6
CLGN CLRN1 CLRN3 CLSTN3 CLYBL CNGA3 CNTNAP4 COL16A1 COL24A1 COL4A4 CPA6 CPS1 CR2 CSMD3 CSPP1 CTNNBL1 CTR9 CTU2 CUL3 CYP4A22 CYP7B1 CYTIP DBR1 DEPDC5 DMXL2
DNAH11 DNAH12 DNAH17 DNAH3 DNAI1 DOCK11 DPP6 DRP2 EHMT1 EIF5B ENTPD7 EPHA5 ERBB4 ESYT2 FCSK FKBP15 FLG FLT1 FMN1 FOXRED2 FRAS1 FRG2C FRMPD3 FTH1P19 FUCA2
FYCO1 GALNT15 GCC2 GGA3 GLI1 GP6 GPC5 GPR12 GPR142 GPR153 GRID2IP GRIP1 GSTM5 GUF1 HCN3 HEATR4 HMCN1 HNRNPL HRG HS3ST5 HSPA12B IDO2 IFI30 IL12RB1 IQCH
IRF2BP2 IRF3 IRGC IRGQ JAKMIP2 KALRN KCNJ3 KCTD9P2 KIAA0319L KIAA1549 KIAA1755 KIFC2 KIR3DL2 KMT2C KRTAP5-1 L1CAM L3MBTL2 LINC00544 LRRC69 LRRC7 LRRK2 MAGEB10 MAPK13 MAST1 MBOAT7
MCAM MEIS1 MMP15 MOGAT2 MORC2 MRPL17 MSANTD3 MTOR MUC16 MUC19 MYO7B MYOZ1 NBN NCOA7 NCOR2 NIF3L1 NIT1 NPHS1 NR2C1 NSD1 NWD1 OR11L1 OR1J2 OR2L13 OR4K15
OR52A4P PALM2AKAP2 PARP1 PARP12 PASK PAX8 PCDHA12 PCDHB13 PCDHG@ PCDHGA2 PCNT PDE10A PDXP PECR PIGR PIK3C2A PKHD1L1 PKN2 PLB1 PLCL2 PLEK PLXNA1 PM20D1 PNPLA3 POF1B
POU4F3 PPFIA4 PPP1R9A PRAG1 PRSS3 PRSS58 PTPN13 PTPRN2 RAG2 RANBP17 RB1 RBM23 RBM6 RECK RGL4 RHO RIMBP3 RLN2 RPH3A RSU1 RYR2 RYR3 SATL1 SDR16C5 SEC23B
SEC61A2 SEMA7A SENP2 SGMS2 SH3RF2 SHROOM4 SIPA1L3 SLC22A15 SLC24A5 SLC2A4 SLC6A14 SLC7A3 SLC9D1 SLITRK2 SMC6 SMCHD1 SNX1 SP100 SPIDR STAG2 STK31 SV2B SYT16 TAF5L TANC1
TAPT1 TAX1BP1 TBC1D8 TBCE TECPR2 TENM4 TET3 THSD7B TLN2 TLR4 TLR8 TMC2 TMC3 TMEM119 TMEM154 TMEM161B TMEM221 TMEM87A TNRC18 TP53 TPPP TRERF1 TRIM25 TRMT2B TRPM4
TSHB TTC28 TTK TTLL3 TTN TUT4 UBE2NL UBQLN1 UNC5C UNC79 USH2A USP36 VKORC1L1 WDR17 WDR27 WDR7 XKR4 ZBTB8A ZDHHC5 ZFAND1 ZMIZ2 ZNF239 ZNF252P ZNF30 ZNF337
ZNF34 ZNF404 ZNF425 ZNF442 ZNF844 ZNG1B ZSWIM3
